Gene set: Defective RIPK1-mediated Regulated Necrosis
Species: Homo sapiens
Database: Enrichr library Reactome Pathways 2024
Set type: genes taking part in a curated pathway
Resource: https://reactome.org/download-data

Genes (12):
- CASP8 (caspase 8)
- FADD (Fas associated via death domain)
- TRADD (TNFRSF1A associated via death domain)
- OPG199
- MLKL (mixed lineage kinase domain like pseudokinase)
- RIPK3 (receptor interacting serine/threonine kinase 3)
- UL36
- NS
- 3A
- RRM1 (ribonucleotide reductase catalytic subunit M1)
- TRAF2 (TNF receptor associated factor 2)
- RIPK1 (receptor interacting serine/threonine kinase 1)
